microRNA set: GO0045807 positive regulation of endocytosis
Species: Homo sapiens
Database: miEAA, miRWalk GO mature

microRNAs (31):
- hsa-let-7a-5p
- hsa-let-7b-5p
- hsa-miR-1-3p
- hsa-miR-103a-3p
- hsa-miR-124-3p
- hsa-miR-1296-5p
- hsa-miR-148b-3p
- hsa-miR-153-3p
- hsa-miR-16-5p
- hsa-miR-183-5p
- hsa-miR-186-5p
- hsa-miR-192-5p
- hsa-miR-193b-3p
- hsa-miR-199a-5p
- hsa-miR-203a-3p
- hsa-miR-21-5p
- hsa-miR-210-3p
- hsa-miR-215-5p
- hsa-miR-24-3p
- hsa-miR-25-3p
- hsa-miR-26b-5p
- hsa-miR-335-5p
- hsa-miR-34b-5p
- hsa-miR-34c-5p
- hsa-miR-375-3p
- hsa-miR-3943
- hsa-miR-423-5p
- hsa-miR-7-5p
- hsa-miR-769-5p
- hsa-miR-9-3p
- hsa-miR-9-5p
